# nucleotide-binding oligomerization domain containing 2 signaling pathway

Organism: Sus scrofa
Source: Gene Ontology annotations
Aspect: biological process
Evidence codes: IEA electronic annotation

The series of molecular signals initiated by the binding of a ligand (such as a bacterial peptidoglycan) to a cytoplasmic nucleotide-binding oligomerization domain containing 2 (NOD2) protein receptor, and ending with regulation of a downstream cellular process.

Genes annotated directly: involved in, IEA (6):
IRF5, OTULIN, RIPK2, XIAP, LACC1, INAVA

Identifier: GO:0070431
Synonyms: NOD2 signaling pathway; nucleotide-binding oligomerization domain containing 2 signalling pathway
Parent terms: is a nucleotide-binding domain, leucine rich repeat containing receptor signaling pathway
